# positive regulation of behavior

Organism: Mus musculus
Source: Gene Ontology annotations
Aspect: biological process
Evidence codes: IMP mutant phenotype; ISO sequence orthology

Any process that activates or increases the frequency, rate or extent of behavior, the internally coordinated responses (actions or inactions) of whole living organisms (individuals or groups) to internal or external stimuli.

Genes annotated directly (2):
- Stra6 (stimulated by retinoic acid gene 6): involved in, ISO
- Nr2c2 (nuclear receptor subfamily 2, group C, member 2): involved in, IMP PMID:20393820

Further genes annotated to more specific terms (46):
Npy, Sgip1, Ptger2, Mef2c, Pmch, Ptger3, Adora2a, Agrp, Opn4, Ghrl, Oprk1, Drd1, Mc1r, Vps35, Gad1, Mtnr1b, Cfap20, Nps, Nlgn1, Gria1, Cckbr, Npas2, Ptger1, Rxfp4, Crh,
Drd2, Hdac2, Uts2, Alb, Mtor, Ptger4, Hdac4, Nr4a3, Penk, Opn3, Ucn, Gja1, Ghrhr, Uts2r, Grpr, Ghrh, Grp, Casp1, Cck, Insl5, Ghsr

Identifier: GO:0048520
Synonyms: up regulation of behavior; up-regulation of behavior; upregulation of behavior
Parent terms: is a regulation of behavior; is a positive regulation of multicellular organismal process
Regulates: positively regulates behavior
Child terms with annotated genes: positive regulation of circadian sleep/wake cycle, wakefulness (5); positive regulation of circadian sleep/wake cycle, sleep (14); positive regulation of locomotion involved in locomotory behavior (3); positive regulation of male mating behavior (2); positive regulation of feeding behavior (14); positive regulation of behavioral fear response (11)
